# resistance to chemicals: decreased (doxepin)

Organism: Saccharomyces cerevisiae S288C
Source: Saccharomyces Genome Database phenotype annotations

Genes whose perturbation gives this phenotype (7):
- PAT1 (deadenylation-dependent mRNA-decapping factor PAT1): null, classical genetics, increased sensitivity to treatment with doxepin at the MIC50 concentration where 390 μM is the MIC99 PMID:28087837
- SPT20 (Spt20p): null, classical genetics, increased sensitivity to treatment with doxepin at the MIC50 concentration where 390 μM is the MIC99 PMID:28087837
- BUR2 (Bur2p): null, classical genetics, increased sensitivity to treatment with doxepin at the MIC75 concentration where 390 μM is the MIC99 PMID:28087837
- NGG1 (histone acetyltransferase NGG1): null, classical genetics, increased sensitivity to treatment with doxepin at the MIC75 concentration where 390 μM is the MIC99 PMID:28087837
- RDS1 (Rds1p): null, classical genetics, increased sensitivity to treatment with doxepin at the MIC75 concentration where 390 μM is the MIC99 PMID:28087837
- PAF1 (Paf1p): null, classical genetics, increased sensitivity to treatment with doxepin at the MIC75 concentration where 390 μM is the MIC99 PMID:28087837
- RIM101 (alkaline-responsive transcriptional regulator RIM101): null, classical genetics, increased sensitivity to treatment with doxepin at the MIC75 concentration where 390 μM is the MIC99 PMID:28087837

Parent terms: is a resistance to chemicals: decreased
